Organism: Homo sapiens
Source: ChEA3, ENCODE ChIP-seq library
Content: genes bound by the factor in one ENCODE ChIP-seq experiment

Putative targets (1135):
AAGAB, AAMP, ABCB8, ABCF2, ABL1, ABLIM2, ACAD8, ACLY, ACP6, ACSL3, ACTB, ACTR3C, ADAM22, ADCK1, ADIPOR2, AHCYL2, AHSA1, AKAP8L, AKIRIN1, AKT1S1, AKT2, ALDH4A1, ALG10, ALKBH1, ALKBH4,
AMDHD2, ANAPC13, ANAPC2, ANKIB1, ANKMY2, ANKRD12, ANKRD13A, ANKRD13B, ANKRD16, ANKS3, AP2M1, AP2S1, AP5Z1, APBA3, APLF, ARAF, ARFIP2, ARFRP1, ARHGAP44, ARHGAP45, ARID5A, ARL16, ARL6IP6, ARPC4, ARPC4-TTLL3,
ARV1, ASAH1, ASB3, ASB8, ASH1L, ASPSCR1, ATF7, ATG16L2, ATG4A, ATG4C, ATG7, ATL3, ATP11A, ATP5F1D, ATP5ME, ATP5PD, ATP5PF, ATP5PO, ATP6V0B, ATP6V0C, ATP8A1, ATPAF2, ATPSCKMT, AURKAIP1, B3GALNT2,
B4GALT7, BAG2, BANF1, BANP, BARHL1, BAX, BAZ1B, BCAT1, BCCIP, BCL6, BHLHE40, BICD2, BIRC5, BIVM, BMS1, BMS1P4, BOD1, BOLA1, BRAT1, BRD9, BTRC, BUB1B, BUB3, BZW1, BZW2,
CA11, CACNB1, CALCOCO1, CALM3, CALR3, CANT1, CAPN10, CAPN15, CARS1, CBY1, CCAR2, CCDC146, CCDC150, CCDC163, CCDC71, CCDC85C, CCND3, CCP110, CCT5, CD164, CDC45, CDCA3, CDCA7L, CDCA8, CDIPT,
CDK11A, CDK11B, CDK16, CDK5, CDK8, CDK9, CDON, CDT1, CELSR3, CENPE, CENPN, CENPP, CENPT, CEP104, CEP290, CEP57L1, CEP63, CERT1, CFAP221, CFL1, CHCHD3, CHCHD4, CHCHD6, CHMP3, CHMP4B,
CHPF, CIAO1, CLCN6, CLCN7, CLDND1, CLEC16A, CLNS1A, CLP1, CLPB, CLPP, CLPTM1L, CLUH, CNIH4, CNOT10, CNOT2, CNOT4, CNOT6, CNOT9, COG5, COMMD6, COMMD9, COPS5, COPS7B, COX7C, COXFA4L2,
CPEB3, CPLX2, CPNE9, CPSF1, CPSF2, CRTC2, CSAD, CSNK1G1, CSNK2A1, CSPP1, CSRNP2, CSTB, CTDP1, CTF1, CTIF, CTNS, CTSA, CTU1, CTU2, CUL2, CWC27, CYB561D2, CYB5R4, DAP3, DAZAP1,
DBP, DCAF1, DCAF10, DCUN1D3, DDA1, DDOST, DDX11L2, DDX23, DDX51, DDX54, DERL1, DESI2, DEXI, DFFA, DFFB, DGAT1, DGAT2, DHX30, DHX33, DHX57, DIAPH1, DIS3L2, DISP3, DLST, DNAJA2,
DNAJC11, DNAJC14, DNAJC17, DNAJC28, DNALI1, DNM1L, DNMT1, DOCK4, DOHH, DOT1L, DPCD, DPH2, DPH7, DPM1, DPM3, DPP9, DSTYK, DUS1L, DUS4L, DUT, DVL2, DYNC1I2, EDC4, EED, EEF1D,
EFL1, EGR1, EHMT1, EI24, EIF1AD, EIF2B4, EIF2D, EIF2S2, EIF3B, EIF3M, EIF5B, ELL, ELOC, EME2, EML6, ENTREP3, ENY2, EPB41L4A-AS1, EPHA10, ERI3, ERLEC1, ERP44, ESF1, ETFDH, ETV2,
EWSR1, EXD3, EXO1, EXOSC1, EXOSC4, FAHD2A, FAM110A, FAM114A2, FAM156A, FAM185A, FAM24A, FAM53C, FAM78A, FANCI, FANCM, FASN, FASTKD1, FBF1, FBH1, FBXL12, FBXL14, FBXL19, FBXL19-AS1, FBXL9P, FBXO33,
FBXO36, FBXO46, FBXO48, FCHSD2, FDFT1, FEM1A, FGF11, FGF14-IT1, FGFR1, FIS1, FKBP1B, FKBP3, FLCN, FOS, FOSL1, FOSL2, FOXA3, FOXJ3, FOXK2, FRAT1, FRAT2, FRMD6-AS1, FRS3, FTO, FUS,
GABARAP, GABPA, GAL3ST3, GAPVD1, GATB, GATC, GCN1, GDE1, GDF9, GET3, GET4, GFER, GFM1, GFUS, GIT2, GLRA1, GLRX5, GMPR2, GNB2, GNPTG, GOLGA3, GPAT4, GPATCH2, GPR107, GPR108,
GPR18, GPR88, GPS1, GPS2, GPT2, GRIPAP1, GRK4, GRPEL1, GSK3A, GSPT1, GSTCD, GSTZ1, GTF2I, GTPBP2, HAUS8, HCFC1R1, HDAC1, HDAC2, HDAC8, HES4, HEXIM1, HEXIM2, HGS, HIF1A, HIGD2A,
HIRA, HIRIP3, HMBOX1, HMGCS1, HNRNPA1L2, HSBP1, HSD11B1L, HSPA13, HSPB6, HSPB9, HSPH1, HTR5A, HUS1, HYAL2, IDI1, IFFO1, IFRD2, IFT20, IFT52, ILF3, INO80E, INSIG1, INSM2, INTS1, INTS12,
INTS9, INVS, IPO13, IQCH, IQCK, IRF2BP1, ISG20, ITCH, ITPR1, JARID2, JMJD4, JMJD8, JRK, JUNB, JUND, KAT2A, KAT6A, KAT8, KBTBD6, KBTBD7, KCNAB2, KCNH7, KCTD2, KCTD21, KCTD5,
KDM6B, KIAA0319L, KIAA0825, KIAA1191, KIF22, KLHDC3, KLHL28, KMT2B, KRIT1, KTN1, KTN1-AS1, L1CAM, LAMP1, LANCL2, LARP4, LARS1, LAS1L, LCMT1, LCORL, LETM1, LHPP, LIG1, LIN28A, LIN54, LINC00115,
LINC00235, LMAN2, LMTK3, LRGUK, LRP8, LRPPRC, LRRC37A3, LRRC41, LRRC45, LRRC61, LRWD1, LSG1, LSM7, LSR, LUC7L, LUC7L2, LYRM1, LYSMD1, MACROD1, MAD2L1BP, MADD, MAF1, MAGIX, MAMSTR, MAOA,
MAP1LC3B2, MAP3K10, MAP3K11, MAP7D1, MAPK8IP2, MARCHF5, MARCKS, MARS1, MAT2A, MAU2, MAX, MBLAC1, MBNL1, MBNL1-AS1, MBTD1, MCM4, MDH1, MEA1, MED15, MED23, MEN1, METTL17, MEX3A, MFAP3, MFN2,
MFSD11, MGRN1, MIA2, MIEF1, MIIP, MIMS1, MIR1292, MIR210, MIR210HG, MIR2861, MIR3188, MIR339, MIR3917, MIR3960, MIR4479, MIR4646, MIR4651, MIR4664, MIR4674, MIR4721, MIR4738, MIR4754, MIR4781, MIR636, MIR641,
MIR7-3, MIR7-3HG, MLST8, MMACHC, MOCS3, MORN2, MRPL19, MRPL20, MRPL24, MRPL40, MRPL43, MRPL44, MRPL46, MRPL53, MRPL54, MRPS11, MRPS15, MRPS22, MRPS24, MRPS27, MRPS28, MRPS34, MTCH1, MTERF3, MTHFR,
MTMR14, MTO1, MTRF1, MUS81, MVD, MYL12A, MYL12B, MYO9B, MYORG, NAA20, NABP2, NAGPA, NAPB, NCDN, NDC1, NDST2, NDUFB1, NDUFB10, NDUFB2, NDUFB7, NDUFV1, NEDD8, NEDD8-MDP1, NEK9, NELFB,
NEURL2, NEUROD4, NFATC2IP, NFKBIB, NFS1, NFXL1, NHP2, NICN1, NKIRAS1, NME3, NOC4L, NOCT, NOL12, NOL7, NOL8, NOP14, NOP16, NOP56, NOTCH1, NOXA1, NPAS4, NPHP4, NPRL2, NR2C1, NR6A1,
NSFL1C, NT5C3A, NTAN1, NTHL1, NUCB1, NUDCD1, NUP107, NUP37, NUTF2, OGA, OLMALINC, ORMDL3, OSBP, OXR1, PA2G4, PABPC1, PACC1, PACRG, PAFAH1B3, PAFAH2, PAICS, PANK3, PANK4, PARK7, PARL,
PASK, PAXIP1, PCBP2, PCNX3, PCSK4, PCYOX1L, PDCD6, PDE6D, PDIK1L, PDXDC1, PDXDC2P, PEMT, PEPD, PER2, PEX14, PEX26, PFDN4, PGM2L1, PHB1, PHF12, PHF13, PHF23, PHKA2, PHLPP1, PHRF1,
PI4KA, PIF1, PIGU, PIK3R3, PIP4K2B, PKIA, PKNOX1, PLEKHA1, PLPBP, PMS2P3, PMVK, PNKD, PNN, PNPLA6, POGLUT2, POLG, POLK, POLL, POLR1A, POLR1B, POLR1G, POLR2A, POLR2E, POLR2L, POLRMT,
POMT2, POP1, POR, PPAT, PPFIA3, PPIB, PPIH, PPIL2, PPP1R12B, PPP1R12C, PPP1R13L, PPP1R7, PPP2R5B, PPRC1, PQBP1, PRCC, PRCP, PRDM10, PRDM10-DT, PRDX2, PRICKLE4, PRIM1, PRKACA, PRKCI, PRKDC,
PRKN, PRMT1, PRPF40A, PRR19, PRRT1, PSCA, PSIP1, PSMA6, PSMB1, PSMD10, PSMD11, PSMD2, PSMG3, PSMG3-AS1, PTCD2, PTCD3, PTDSS1, PTDSS2, PTOV1, PTP4A2, PYGO2, RAB11B, RAB1A, RAB1B, RAB28,
RAB33A, RAB34, RAB3A, RAB40C, RAB5C, RABAC1, RABGAP1L, RAD9A, RAET1K, RALBP1, RALGAPA2, RALY, RANBP1, RANBP10, RANGAP1, RAVER1, RBBP6, RBBP7, RBL2, RBM15B, RBM42, RBM6, REEP6, REXO2, RFNG,
RHBDD3, RIDA, RMND5A, RMND5B, RNASEK, RNF103-CHMP3, RNF121, RNF166, RNF41, RNFT1, RNMT, ROMO1, RPGRIP1L, RPIA, RPL15, RPL18A, RPL19, RPL22, RPL23A, RPL23AP53, RPL29, RPL35, RPL8, RPN2, RPP40,
RPRD1B, RPS20, RPS21, RPS25, RPS5, RRAGC, RRAS, RTBDN, RTEL1, RTEL1-TNFRSF6B, RTTN, RUVBL1, SACK1H, SAP130, SART1, SAXO2, SCAF1, SCAND2P, SCAP, SCARNA13, SCD, SCLY, SCNM1, SCRIB, SCRT1,
SEL1L, SELENOW, SEPTIN11, SEPTIN6, SERBP1, SESN1, SESN2, SETD5, SETMAR, SF3A3, SF3B2, SGF29, SGSM2, SH2D3C, SHARPIN, SHMT2, SHPK, SIGMAR1, SIPA1L3, SIRT2, SIRT4, SLBP, SLC17A7, SLC25A19, SLC25A6,
SLC33A1, SLC35B4, SLC35E2A, SLC35E2B, SLC35G6, SLC37A3, SLC38A7, SLC38A9, SLC4A2, SLCO3A1, SLF1, SLIRP, SLX9, SMARCAL1, SMARCB1, SMARCD2, SMC3, SMCR8, SMIM11, SMPD3, SMYD5, SNAI3-AS1, SNAP25, SNAP29, SNAP47,
SNAPC3, SNHG10, SNHG12, SNIP1, SNORA13, SNORA16A, SNORA44, SNORA51, SNORA61, SNORD110, SNORD138, SNORD42B, SNORD49A, SNORD49B, SNORD4A, SNORD54, SNORD60, SNORD65, SNORD99, SNX17, SNX27, SOCS5, SOD2, SP4, SPATA17,
SPECC1, SPPL2B, SQLE, SREBF2, SREK1IP1, SRSF2, SRXN1, SS18, SSNA1, SSR3, SST, ST3GAL2, STARD4, STAT3, STAU1, STK11, STK25, STK35, STMN1, STRADB, STRIP2, STRN, STX18, STX18-AS1, STX4,
SUDS3, SUGP1, SUPT4H1, SURF1, SURF2, SWT1, SYMPK, SYN1, SYT5, SYVN1, TACC3, TADA3, TAF15, TAF8, TARDBP, TBC1D17, TBCD, TBP, TBX6, TCEANC2, TCP11L2, TERF2, TFAP4, TFEB, THAP11,
THOC6, THRAP3, THYN1, TIGD5, TIMM10B, TIMM17B, TIMMDC1, TMED10, TMEM101, TMEM102, TMEM11, TMEM115, TMEM127, TMEM129, TMEM135, TMEM147, TMEM160, TMEM198, TMEM198B, TMEM208, TMEM214, TMEM219, TMEM33, TMEM41A, TMEM43,
TMEM59, TMEM9B, TMT1A, TMTC3, TNFAIP1, TOGARAM1, TOP3A, TOP3B, TP53, TPBG, TPGS1, TPRKB, TRAF2, TRAF7, TRAK2, TRAPPC4, TRIAP1, TRIM16, TRIP10, TRIP12, TRIP13, TRMT1L, TRMT2A, TRPC4AP, TSC2,
TSNARE1, TSNAXIP1, TSPAN4, TSR1, TSSC4, TTC13, TTC33, TTI1, TTLL1, TUFM, TVP23B, TXNDC9, TYMS, TYW5, UBA1, UBAC1, UBALD1, UBE2A, UBE2B, UBE2G2, UBE2Q1, UBR2, UCHL3, UCK1, UCKL1,
UCKL1-AS1, UFD1, UFSP2, UIMC1, ULK4, UNK, UQCRC2, UQCRH, UQCRQ, UROS, USP15, USP35, USP37, USP48, USP5, USP9X, UTP18, UVRAG, VCPIP1, VPS50, VRK1, VTI1B, WAPL, WASF2, WASHC2A,
WASHC2EP, WASL, WBP2, WDPCP, WDR59, WDR87, WDTC1, WRAP53, WRNIP1, WTAP, XKR7, XPOT, XRCC3, YIPF2, YKT6, YPEL4, YY1AP1, ZBTB4, ZBTB40, ZBTB7A, ZC3HC1, ZDHHC16, ZDHHC2, ZDHHC5, ZER1,
ZFAND3, ZFP14, ZFYVE1, ZFYVE19, ZFYVE21, ZFYVE28, ZGPAT, ZHX1, ZKSCAN5, ZNF121, ZNF133, ZNF140, ZNF155, ZNF160, ZNF169, ZNF17, ZNF200, ZNF211, ZNF219, ZNF224, ZNF225, ZNF227, ZNF230, ZNF234, ZNF26,
ZNF268, ZNF274, ZNF276, ZNF277, ZNF286A, ZNF3, ZNF300, ZNF302, ZNF32, ZNF324B, ZNF331, ZNF335, ZNF337, ZNF33A, ZNF343, ZNF354A, ZNF37A, ZNF37BP, ZNF416, ZNF417, ZNF419, ZNF420, ZNF436, ZNF444, ZNF446,
ZNF45, ZNF461, ZNF485, ZNF500, ZNF513, ZNF549, ZNF551, ZNF552, ZNF554, ZNF561, ZNF567, ZNF569, ZNF570, ZNF571, ZNF586, ZNF587, ZNF596, ZNF605, ZNF606, ZNF628, ZNF655, ZNF669, ZNF691, ZNF74, ZNF740,
ZNF749, ZNF764, ZNF765, ZNF773, ZNF774, ZNF814, ZNF815P, ZNF837, ZNF84, ZSCAN22

Experiment (factor, cell type, genome): SREBF1 GM12878 HG19
